Organism: Homo sapiens
Source: Harmonizome dataset COMPARTMENTS Text-mining Protein Localization Evidence Scores
Set type: cellular component
Association: protein-cellular component associations from automated text-mining of biomedical literature
Measurement: association by text-mining

Genes (200):
MARCHF7, PVALB, GAD2, CHAT, TAC1, SLC17A6, TH, SLC17A7, SYP, CALB1, SST, NPY, CALB2, NPS, CALCA, SLC18A3, CCK, GPHN, ACHE, NTS, SLC32A1, PNMT, DBH, CNR1, GAL,
VIP, TACR1, SYN1, PDYN, GRIA1, SDF4, CRH, GAD1, TRH, BSN, SLC30A3, BDNF, GRM1, CARTPT, GRM7, FAT1, NLGN1, NLGN2, BCS1L, GAP43, SLC6A1, GNRH1, CHRNA4, POMC, HCRT,
SYNPR, PORCN, GRIA4, GYPE, ADAMTSL3, SLC17A8, SSR3, UNC13A, TXLNB, SDC3, ADAMTSL1, NGF, PPFIA3, GDF5, FOS, SNPH, DNAJC5, SPAST, SH3GL2, SYBU, NCS1, SYT1, GRM5, TOE1, PPFIA1,
SLC18A2, CA4, GRM4, SSR1, SNED1, REXO2, TBC1D15, CTNS, ELAVL4, CELF4, CNIH2, GRIK1, KCNA4, CAPNS1, RBFOX3, CRMP1, GNPTAB, GABBR1, ANK2, GRIN2A, PRNP, TRPV1, PPP1R9B, NLGN4X, KARS1,
MAP1B, LEO1, TENM2, SHANK3, GSX2, MOB4, HTR5A, MYH15, ADCY2, CA13, NAPEPLD, NCAM1, OPRM1, ERC1, MSTO1, GRIN2B, GRM2, DPYSL4, PITX2, DOCK7, ADAMTS9, CRHR1, VSX2, SLC6A4, AGRN,
POU4F1, NYX, GABRA1, MAPT, SLC1A2, HTR1A, ABAT, TNR, ADGRL2, KCNC2, ERC2, CLTC, CNTN5, UTS2R, RNASE2, CALY, FMR1, CYP19A1, PRSS12, MOB2, STX1A, MID2, APP, GRIK2, NDUFB11,
GLRA1, SMG6, CD6, SSR2, MXD1, CUL5, MEA1, TECTA, HCN3, ORC3, VIPR2, KCNAB1, SPG7, P2RX3, PAK3, KIF21A, PPP1R1A, MLYCD, UTS2, NRG1, IPO13, GPR162, PPAN, ERBB4, CXCR6,
LSR, SRR, CXCL16, KLK1, DNASE2, IGF1R, LRBA, EXOC2, KLKB1, SIL1, FBXL20, NR3C1, STOM, THY1, RHEB, CD7, AMPH, RALA, GPI, OLR1, ERBB2, SMUG1, PGR, MKI67, SDC2

Set: terminal bouton
Terminal inflated portion of the axon, containing the specialized apparatus necessary to release neurotransmitters. The axon terminus is considered to be the whole region of thickening and the terminal bouton is a specialized region of it. (Gene Ontology, GO_0043195)
